Organism: Mus musculus
Source: CellMarker 2.0
Tissue: Embryo
Condition: normal

Marker genes (4):
- Wnt3a (WNT family member 3A): experiment (PMID 10946068)
- Wnt1 (WNT family member 1): experiment (PMID 10946068)
- Tfap2a (transcription factor AP-2, alpha): reported as AP-2; experiment (PMID 10946068)
- Pax3 (paired box 3): experiment (PMID 9053326)

Cell type: Neural crest cell, Embryo
Cell Ontology: CL:0011012
Papers: Pax3 is required for cardiac neural crest migration in the mouse: evidence from the splotch (Sp2H) mutant. Development (Cambridge, England) 1997 (PMID 9053326) | Decreased neural crest stem cell expansion is responsible for the conotruncal heart defects within the splotch (Sp(2H))/Pax3 mouse mutant. Cardiovascular research 2000 (PMID 10946068)
